# Actin capping

Organism: Homo sapiens
Source: Human Protein Atlas

Genes (19):
CAPZA1, DMTN, CAPG, SPTA1, CAPZA2, CAPZB, GSN, SCIN, VILL, SPTBN2, VIL1, SPTB, SPTBN5, SPTBN4, AVIL, SPTBN1, SPTAN1, CAPZA3, RDX
